Compound: BUPROPION
Species: Homo sapiens
Database: Probes & Drugs

Targets (21):
- ADRA1A (adrenoceptor alpha 1A): biochemical pActivity 5.38
- ALDH1A1 (aldehyde dehydrogenase 1 family member A1): biochemical pActivity 4.6
- CHRNA1 (cholinergic receptor nicotinic alpha 1 subunit): cellular pActivity 5.1
- CHRNA3 (cholinergic receptor nicotinic alpha 3 subunit): biochemical pActivity 6.0
- CHRNA4 (cholinergic receptor nicotinic alpha 4 subunit): biochemical pActivity 4.92; cellular pActivity 4.92
- CHRNA7 (cholinergic receptor nicotinic alpha 7 subunit): biochemical pActivity 4.7
- CHRNB1 (cholinergic receptor nicotinic beta 1 subunit): cellular pActivity 5.1
- CHRNB2 (cholinergic receptor nicotinic beta 2 subunit): biochemical pActivity 6.0
- CHRNB4 (cholinergic receptor nicotinic beta 4 subunit): biochemical pActivity 5.75; cellular pActivity 5.75
- CHRND (cholinergic receptor nicotinic delta subunit): cellular pActivity 5.1
- CHRNG (cholinergic receptor nicotinic gamma subunit): cellular pActivity 5.1
- CYP2C19 (cytochrome P450 family 2 subfamily C member 19): cellular pActivity 5.7
- HRH1 (histamine receptor H1): biochemical pActivity 4.66
- HTR3A (5-hydroxytryptamine receptor 3A): negative modulator
- ITGA5 (integrin subunit alpha 5): cellular pActivity 5.75
- KCNH2 (potassium voltage-gated channel subfamily H member 2): biochemical pActivity 4.16
- OPRK1 (opioid receptor kappa 1): biochemical pActivity 5.42
- SLC6A2 (solute carrier family 6 member 2): inhibitor; biochemical pActivity 6.36; cellular pActivity 5.46
- SLC6A3 (solute carrier family 6 member 3): inhibitor; biochemical pActivity 6.35; cellular pActivity 6.06; drug target
- SLC6A4 (solute carrier family 6 member 4): inhibitor; biochemical pActivity 4.33; cellular pActivity 4.88
- UGT2B10 (UDP glucuronosyltransferase family 2 member B10): biochemical pActivity 4.06
